Organism: Homo sapiens
Source: miEAA, GO Annotations indirect mature

microRNAs (149):
- hsa-let-7a-5p
- hsa-miR-100-3p
- hsa-miR-103a-2-5p
- hsa-miR-1207-5p
- hsa-miR-124-3p
- hsa-miR-126-5p
- hsa-miR-1271-5p
- hsa-miR-1275
- hsa-miR-1277-5p
- hsa-miR-128-3p
- hsa-miR-1299
- hsa-miR-1321
- hsa-miR-149-3p
- hsa-miR-155-5p
- hsa-miR-17-3p
- hsa-miR-181a-5p
- hsa-miR-181b-5p
- hsa-miR-181c-5p
- hsa-miR-181d-5p
- hsa-miR-182-5p
- hsa-miR-183-5p
- hsa-miR-193b-5p
- hsa-miR-208a-5p
- hsa-miR-208b-5p
- hsa-miR-216a-3p
- hsa-miR-27a-3p
- hsa-miR-27b-3p
- hsa-miR-29a-3p
- hsa-miR-3074-5p
- hsa-miR-30a-3p
- hsa-miR-30a-5p
- hsa-miR-30b-5p
- hsa-miR-30c-5p
- hsa-miR-30d-3p
- hsa-miR-30d-5p
- hsa-miR-30e-3p
- hsa-miR-30e-5p
- hsa-miR-3140-3p
- hsa-miR-3148
- hsa-miR-3152-5p
- hsa-miR-3157-5p
- hsa-miR-3175
- hsa-miR-3182
- hsa-miR-3185
- hsa-miR-335-3p
- hsa-miR-346
- hsa-miR-3614-3p
- hsa-miR-3667-3p
- hsa-miR-3681-3p
- hsa-miR-3686
- hsa-miR-376a-5p
- hsa-miR-382-5p
- hsa-miR-3910
- hsa-miR-3944-5p
- hsa-miR-3977
- hsa-miR-423-5p
- hsa-miR-4270
- hsa-miR-4297
- hsa-miR-4317
- hsa-miR-4441
- hsa-miR-4447
- hsa-miR-4472
- hsa-miR-4481
- hsa-miR-4493
- hsa-miR-4504
- hsa-miR-4524a-3p
- hsa-miR-4525
- hsa-miR-4665-5p
- hsa-miR-4685-5p
- hsa-miR-4709-3p
- hsa-miR-4720-3p
- hsa-miR-4723-5p
- hsa-miR-4728-5p
- hsa-miR-4739
- hsa-miR-4745-5p
- hsa-miR-4753-3p
- hsa-miR-4756-5p
- hsa-miR-4760-5p
- hsa-miR-4763-3p
- hsa-miR-4768-5p
- hsa-miR-4782-5p
- hsa-miR-4795-3p
- hsa-miR-495-5p
- hsa-miR-498-5p
- hsa-miR-5010-5p
- hsa-miR-506-3p
- hsa-miR-513a-5p
- hsa-miR-516b-5p
- hsa-miR-5190
- hsa-miR-548a-3p
- hsa-miR-548an
- hsa-miR-548ar-3p
- hsa-miR-548at-5p
- hsa-miR-548av-3p
- hsa-miR-548az-3p
- hsa-miR-548e-3p
- hsa-miR-548f-3p
- hsa-miR-548g-3p
- hsa-miR-5581-5p
- hsa-miR-5582-3p
- hsa-miR-569
- hsa-miR-5692b
- hsa-miR-5692c
- hsa-miR-5698
- hsa-miR-5700
- hsa-miR-5706
- hsa-miR-581
- hsa-miR-586
- hsa-miR-605-3p
- hsa-miR-6077
- hsa-miR-6083
- hsa-miR-6126
- hsa-miR-6134
- hsa-miR-624-3p
- hsa-miR-625-5p
- hsa-miR-6499-3p
- hsa-miR-6507-5p
- hsa-miR-656-3p
- hsa-miR-6721-5p
- hsa-miR-6731-5p
- hsa-miR-6732-5p
- hsa-miR-6734-3p
- hsa-miR-6754-5p
- hsa-miR-6778-3p
- hsa-miR-6785-5p
- hsa-miR-6791-3p
- hsa-miR-6793-5p
- hsa-miR-6798-5p
- hsa-miR-6809-3p
- hsa-miR-6829-3p
- hsa-miR-6832-3p
- hsa-miR-6833-3p
- hsa-miR-6836-3p
- hsa-miR-6837-5p
- hsa-miR-6853-3p
- hsa-miR-6868-3p
- hsa-miR-6870-5p
- hsa-miR-6883-5p
- hsa-miR-6888-5p
- hsa-miR-7111-5p
- hsa-miR-7113-5p
- hsa-miR-7852-3p
- hsa-miR-8061
- hsa-miR-8070
- hsa-miR-8085
- hsa-miR-92a-2-5p
- hsa-miR-9500
- hsa-miR-96-5p
- hsa-miR-98-5p

microRNA set: nuclear-transcribed mRNA catabolic process, deadenylation-independent decay (GO:0031086)
